UTSCC21
Homo sapiens, Enrichr library Tissue Protein Expression from ProteomicsDB

Set type: proteins with high abundance in a cell line or tissue by mass spectrometry
Resource: https://www.proteomicsdb.org/

Genes (301):
ABCA3, ABCG5, ACSM4, ACTL7B, AGPAT5, ANKRD55, ANXA2P2, ARHGEF38, ARL4D, ARMCX2, ASB1, ATAD3B, AUP1, AURKB, AZI2, BATF2, BBIP1, BFAR, BMP2K, BMP2KL, BMPR2, BTG1, C12orf56, C1orf216, C1QL1,
C1QTNF12, C3P1, CACNA1D, CACNA1I, CCDC57, CDCA8, CDH24, CDK15, CDR2, CEACAM20, CEBPA, CENPP, CENPW, CERS5, CGRRF1, CIP2A, CLEC12B, CLK2, CNBD1, CNTF, CORIN, COX7A2L, CPEB1, CRY2, CTAG2,
CTC1, CTR9, CYBRD1, CYP2F1, DCLRE1B, DDX11L8, DEFB112, DLX1, DNAAF5, DNAH5, DNAJC11, DOLK, DUS4L, DUSP1, DUSP5, EDAR, EEF2KMT, EID1, EID2, ELOVL7, EMX1, EPDR1, ETV4, ETV5, F2RL2,
FADS1, FADS2, FAM181A, FAM90A2P, FASTK, FAU, FBRSL1, FDFT1, FES, FGFR3, FIBCD1, FIRRM, FOXI1, FOXO6, GAB4, GJB7, GLB1L3, GPANK1, GPR119, GPR137B, GRINA, GRK1, GRM8, HARBI1, HDC,
HDX, HENMT1, HLA-H, HMMR, HOXC4, HOXD9, HRCT1, IKBKE, IKZF5, IL33R, IL7R, INCENP, INSC, IQGAP3, IRAK4, ITPRIPL1, JAG2, KCNA2, KCNB1, KCNJ15, KCNS2, KIRREL3, KLHL13, KLHL20, KRCC1,
KRT72, KRT77, KRT78, LCK, LINC00299, LINC03042, LMX1B, LNX2, MAGEB6, MAP3K11, MAP4K2, MAP4K3, MAP7, MAPK11, MEI4, MEST, MIDN, MIPEP, MKX, MOS, MRPL27, MRPL36, MSMP, MTRFR, MYNN,
MZT2A, NCAPD3, NCAPG, NCK2, NECAB2, NEFM, NEMP2, NEURL2, NFKBIL1, NKAIN1, NLGN4Y, NPAS1, NR4A3, OAZ1, OPRD1, OR14J1, OR4C12, OR51G2, OR56A5, OR8K3, OSBPL3, OSGIN1, PADI3, PATJ, PCDHB13,
PCGF1, PCGF3, PCNX3, PDCD1, PDCD2L, PDE8B, PET117, PEX39, PHLDB3, PIERCE1, PIGW, PIK3CD-AS1, PIP5K1B, PKIB, PLK3, PLXNA3, PNPLA3, POLRMT, POU4F2, PPP1R27, PPP1R3F, PRECSIT, PRELID3B, PRLH, PRM2,
PTAR1, RAB17, RANBP6, RASGEF1C, RBM46, RCAN1, RCAN2, RGPD8, RIT2, RORB, RORC, RRP12, RYR1, SACK1D, SAMD11, SCD, SGMS1, SHPRH, SIK3, SLC17A9, SLC22A14, SLC2A11, SLC35B1, SLC35C1, SLC35E1,
SLC36A4, SLC44A3, SLC48A1, SLC66A3, SLC6A17, SMC4, SMOX, SOST, SPANXN4, SPINK6, SPINT2, SPTSSB, SRRD, STEAP1, STIMATE, STX8, SYCP2L, TAAR2, TAS2R8, TEC, TGFBR2, THAP2, TIMM23B, TIRAP, TLCD1,
TMEM125, TMEM147, TMEM161A, TMEM218, TMEM51-AS2, TNFAIP1, TOR4A, TRGV3, TRIM16L, TRIM50, TRIM54, TSPAN10, TTC27, UBE2U, UBE2W, UBOX5, UBXN7, UNC93B1, URB1, UTP20, VGLL3, WLS, YIPF3, YIPF4, ZBTB25,
ZDHHC16, ZFP3, ZFY, ZMYND10, ZNF223, ZNF25, ZNF252P-AS1, ZNF266, ZNF285, ZNF311, ZNF322, ZNF367, ZNF439, ZNF469, ZNF517, ZNF519, ZNF550, ZNF616, ZNF620, ZNF627, ZNF644, ZNF709, ZNF737, ZNF776, ZNF839,
ZSCAN4
